Organism: Mus musculus
Source: miEAA, miRWalk GO mature

microRNAs (1):
mmu-miR-7b-5p

microRNA set: GO0031584 activation of phospholipase d activity
